# ZNF510 (zinc finger protein 510)

Organism: Homo sapiens
Source: ChEA3 tissue library, urinary
Content: genes co-expressed with the factor in samples of this tissue

Co-expressed genes (300):
MED23, PHF3, SKIC3, MIB1, ZNF484, PRKD3, PTAR1, SCAF8, HELZ, PCM1, ZMYM4, TASOR, ZNF594, TAF2, ERCC6L2, PANK3, SLF2, ZNF112, TPP2, AQR, CHD8, RBAK, ATG2B, FBXO38, MIER3,
TNPO1, ZFYVE16, C2CD5, ALMS1, QSER1, SMCHD1, DOP1A, DPY19L3, MIS18BP1, DICER1, FKTN, FANCM, G2E3, XPO4, NCBP1, ZNF189, ATF7IP, MAP3K7, N4BP2, YTHDC2, SMARCAD1, PCNX1, PIK3C2A, ZSCAN23, INVS,
CEP192, ZNF181, GTF3C3, NSD1, ZNF260, PIKFYVE, KLF12, KDM3B, ZKSCAN8, CEP120, MGA, RANBP2, ZMYM2, TRDMT1, TNKS, USP45, TXNDC16, CTDSPL2, NHLRC2, BRWD3, ARL5B, TRAPPC11, LATS1, ZDHHC17, NIN,
ZFP62, CTNNB1, SUPT20H, ZNF180, CHM, BCLAF1, WDR36, APC, ZNF507, RTTN, PHIP, SMAD4, SF3B1, MFAP3, DMTF1, ZNF235, SENP1, RBM12, CPLANE1, ZFP30, ZNF81, LCA5, BTAF1, PDS5A, RIF1,
RNGTT, ICE2, ZBTB34, EDRF1, XPO1, ICE1, SP3, SETX, UHRF2, ZNF776, TENT2, UBR2, WRN, DCTN4, MBTD1, MON2, ADGRL3, EPHA7, ZNF607, ZNF782, TRAPPC8, ZNF45, ZNF644, WDR11, REV3L,
SESN3, NPAT, CLASP2, ALG10B, FAM169A, ZNF146, ARID2, EXOC5, ECPAS, PRPF39, ZSCAN26, ZBTB24, CEP295, FUBP1, IREB2, RBM27, APAF1, ZNF254, PAPOLA, ZSCAN12, PIBF1, ANAPC1, TEX10, ZNF780B, IPO8,
PLEKHA8, FOCAD, NEDD1, ZNF214, CCNT1, MANEA, BPTF, HCFC2, ZNF658, PIAS1, PIK3C3, USP28, MARCHF7, ASCC3, FBXL4, VPS8, LIG3, RC3H2, BTRC, RGPD8, TP53BP1, KIAA1586, UTP20, ZNF449, ELP1,
CNOT1, CEP83, ZNF772, MSH3, ZNF92, IBTK, ADAM22, ZNF75D, ZMYM1, ZNF12, ZBTB26, CAPRIN1, TOGARAM1, MAP3K4, CKAP5, LRCH2, CEP162, RFX3, NAALAD2, EML4, WDR33, TNKS2, DCP2, G3BP1, TCERG1,
ZNF221, ZNF420, USP37, USP9X, ZBTB6, TAS2R14, RBFOX2, CHD1, CRNKL1, ZNF678, ATM, DNM1L, HEATR5B, RAD21, NR2C1, TMPO, ZNF518B, MIOS, PPP6R3, KIAA0753, NUDT21, PDS5B, TPR, SRSF1, APPBP2,
SPAST, PTCD3, ARMCX5, GRIP1, ZNF227, HEATR6, RABGAP1, ROBO1, ZFX, TAS2R64P, MATR3, NUP160, KNL1, DMXL1, ZNF138, ETNK1, NOTCH2, DHX15, PIGN, INTS8, DNA2, ZNF721, UTRN, PRRC1, NUP58,
ZNF680, TAS2R15P, RBM26, DHX9, ZNF417, ZNF107, VPS13A, PEX1, KLHL28, SIKE1, CAND1, UBR1, CCP110, EIF4G3, DHX40, BTBD3, RBM41, ZNF248, ERI2, FAM135A, POLA1, BRIP1, MCM9, SENP6, LEMD3,
PRKDC, ZNF286A, SLF1, AKAP11, HACE1, PTPN13, TASOR2, MDN1, ZFP1, ORC3, ASB7, CNTRL, PGGT1B, TOP2A, ZGRF1, PPP1R9A, CEP290, ATP11C, FNDC3A, MTMR7, ZNF207, RAD51B, BBS10, TBC1D31, KIF20B
